# protein localization to cytoplasmic microtubule plus-end

Organism: Candidozyma auris
Source: Gene Ontology annotations
Aspect: biological process
Evidence codes: IEA electronic annotation

A process in which a protein is transported to, or maintained in, a location at a cytoplasmic microtubule plus-end.

Genes annotated directly (1):
- B9J08_000970: acts upstream of or within, IEA

Identifier: GO:1904518
Synonyms: protein localisation in cytoplasmic microtubule plus-end; protein localisation to cytoplasmic microtubule plus-end; protein localization in cytoplasmic microtubule plus-end
Parent terms: is a protein localization to microtubule plus-end; is a protein localization to cytoplasmic microtubule
